Organism: Homo sapiens
Source: miEAA, miRWalk Pathways mature

microRNAs (103):
hsa-let-7b-5p, hsa-let-7i-5p, hsa-miR-1-3p, hsa-miR-100-5p, hsa-miR-101-3p, hsa-miR-103a-3p, hsa-mir-106a, hsa-mir-106b, hsa-miR-106b-5p, hsa-miR-107, hsa-miR-10a-5p, hsa-miR-10b-5p, hsa-miR-122-5p, hsa-miR-1226-3p, hsa-miR-1229-3p, hsa-miR-124-3p, hsa-miR-125a-5p, hsa-miR-125b-5p, hsa-miR-128-3p, hsa-miR-1301-3p, hsa-miR-132-3p, hsa-miR-141-3p, hsa-miR-144-3p, hsa-miR-148b-3p, hsa-miR-149-5p,
hsa-miR-15a-5p, hsa-miR-15b-5p, hsa-miR-16-5p, hsa-miR-17-5p, hsa-miR-181b-5p, hsa-miR-182-5p, hsa-miR-183-5p, hsa-miR-184, hsa-miR-186-5p, hsa-miR-18a-5p, hsa-miR-191-5p, hsa-miR-1914-3p, hsa-miR-192-5p, hsa-miR-193b-3p, hsa-miR-195-5p, hsa-miR-197-3p, hsa-miR-19a-3p, hsa-miR-19b-3p, hsa-miR-205-5p, hsa-miR-20a-5p, hsa-miR-21-5p, hsa-miR-214-3p, hsa-miR-215-5p, hsa-miR-216a-5p, hsa-miR-217-5p,
hsa-miR-22-3p, hsa-miR-221-3p, hsa-miR-222-3p, hsa-miR-23a-3p, hsa-miR-23b-3p, hsa-miR-26a-5p, hsa-miR-26b-5p, hsa-miR-27a-3p, hsa-miR-27b-3p, hsa-miR-29a-3p, hsa-miR-29b-3p, hsa-miR-30a-5p, hsa-miR-30b-5p, hsa-miR-30c-5p, hsa-miR-32-5p, hsa-miR-320a-3p, hsa-miR-320b, hsa-miR-320e, hsa-miR-324-3p, hsa-miR-326, hsa-miR-328-3p, hsa-miR-331-3p, hsa-miR-335-5p, hsa-miR-339-5p, hsa-miR-340-5p,
hsa-miR-346, hsa-miR-34a-5p, hsa-miR-365a-3p, hsa-miR-374b-5p, hsa-miR-378a-3p, hsa-miR-421, hsa-miR-423-5p, hsa-miR-425-5p, hsa-miR-454-5p, hsa-miR-484, hsa-miR-494-3p, hsa-miR-519a-3p, hsa-miR-519c-3p, hsa-miR-519d-3p, hsa-miR-590-3p, hsa-miR-615-3p, hsa-miR-671-5p, hsa-miR-7-5p, hsa-miR-744-3p, hsa-miR-744-5p, hsa-miR-769-3p, hsa-miR-877-3p, hsa-miR-877-5p, hsa-miR-9-5p, hsa-miR-92a-3p,
hsa-miR-93-5p, hsa-miR-98-5p, hsa-miR-99b-5p

microRNA set: hsa00562 Inositol phosphate metabolism
